JUND (JunD proto-oncogene, AP-1 transcription factor subunit) (part 7 of 9)
Homo sapiens, UniBind robust binding sites

Method: ChIP-seq peaks with a well-placed motif match, within 1000 bases of a transcription start site; from most of the collection's experiments

Genes with a site, most supported first, continued:
C1orf52, BCL10, ENSG00000223653, AL121989.1, ENSG00000234518, LOC105378842, GBP7, GBP4, GBP6, CAPNS1P1, GBP1P1, LRRC8C, LRRC8C-DT, ENSG00000271949, ENSG00000226394, RN7SKP272, ENSG00000225446, LINC02609, RN7SL653P, ENSG00000223896, ENSG00000225297, ENSG00000224093, CHCHD2P5, ABCA4, ARHGAP29,
ENSG00000178596, LOC124905716, CNN3, ENSG00000235501, LINC02607, LINC02790, UBE2WP1, RN7SKP270, DPYD-AS2, ENSG00000288810, SLC35A3, AC118553.1, ENSG00000283761, ENSG00000226952, TRMT13, SASS6, VCAM1, SLC30A7, ENSG00000270976, PRMT6, VAV3-AS1, RPL17P7, ENSG00000228054, TAF13, ENSG00000251484,
ENSG00000235045, GSTM4, ENSG00000228420, AL160006.1, ALX3, SLC6A17, AL355990.2, PROK1, DENND2D, OVGP1, RNU6-792P, MIR4256, PPM1J, ENSG00000261595, RLIMP2, RPS19P2, MAGI3, LOC100421402, TRIM33, NGF-AS1, AL049825.1, SLC22A15, PTGFRN, CD101, ENSG00000249798,
REG4, NOTCH2P1, RNVU1-18, RNVU1-31, CD160, PEX11B, GNRHR2, AC243547.2, RNVU1-6, ENSG00000233396, AC239799.2, PRKAB2, ENSG00000180867, AC242426.2, FMO5, RNVU1-7, RNVU1-22, ENSG00000235988, RNU1-155P, ENSG00000206828, LINC00869, SV2A, ENSG00000285554, RNU2-17P, APH1A,
CIART, ENSG00000289041, MRPS21, FALEC, GOLPH3L, TMOD4, VPS72, PI4KB, AL391069.3, RNY4P25, TUFT1, AL365436.2, AL589765.1, MRPL9, OAZ3, RORC, THEM4, S100A11, TCHHL1, LCEP1, LELP1, PRR9, S100A14, S100A1, S100A13,
SLC27A3, GATAD2B, LOC101928059, UBE2Q1-AS1, PBXIP1, DCST1-AS1, MUC1, RNU6-1297P, MIR6738, SSR2, MEX3A, PAQR6, TMEM79, SMG5, RHBG, AL365181.4, ENSG00000272068, BCAN, NES, INSRR, ARHGEF11, FCRL4, OR6K3, MNDA, ACKR1,
OR10J9P, ENSG00000271890, CRP, LOC101928264, FCRL6, CFAP45, MIR4259, ENSG00000287040, PIGM, CASQ1, PEX19, COPA, NCSTN, ENSG00000274562, LY9, UFC1, USP21, AL590714.1, PPOX, ENSG00000290115, FCGR2A, HSPA7, OLFML2B, AL590408.1, RNA5SP63,
ALDH9A1, ENSG00000215838, ENSG00000224358, MIR3658, POGK, AL359962.1, ENSG00000227776, CREG1, AL135926.2, ENSG00000289466, CCDC181, SELE, METTL18, LINC01681, GORAB, GORAB-AS1, ENSG00000235303, FMO3, FMO1, FMO4, PRDX6, KLHL20, SERPINC1, AL008626.1, COP1,
ENSG00000236021, CRYZL2P-SEC16B, CLEC20A, RALGPS2, ENSG00000273062, NPHS2, RNU5F-2P, ENSG00000261831, LHX4, ENSG00000230124, ENSG00000251520, ENSG00000270711, STX6, AL355482.1, AL390856.1, GLUL, TEDDM1, LINC00272, RGS8, ENSG00000227181, NMNAT2, SMG7, SMG7-AS1, AL590422.1, COLGALT2,
ENSG00000286378, RNA5SP72, SWT1, TRMT1L, ENSG00000238061, GS1-279B7.1, PRG4, PTGS2, ENSG00000273129, PLA2G4A, ENSG00000223847, ENSG00000226196, BRINP3, BRINP3-DT, RGS18, RGS1, RGS2-AS1, RPS27AP5, MIR4426, AL357793.1, ENSG00000228167, LOC105371672, ENSG00000273844, CFHR5, F13B,
ZBTB41, ENSG00000290127, LOC124904478, PTPRC-AS1, ENSG00000229989, AC105941.1, RIDAP1, AC103925.1, LAD1, AC119427.1, PHLDA3, IPO9, IPO9-AS1, ENSG00000235811, GPR37L1, PTPN7, LOC100420423, ENSG00000231547, CHIT1, LINC01353, ENSG00000229652, LAX1, AL592146.2, REN, GOLT1A,
PLEKHA6, RNA5SP74, GYG2P2, RBBP5, NUAK2, LEMD1-DT, BLACAT1, RNU2-19P, SLC41A1, ENSG00000286619, ENSG00000226945, ENSG00000236911, PLXNA2, ENSG00000226843, LINC01774, ENSG00000287046, MIR205HG, G0S2, HSD11B1-AS1, LOC124904503, BPNT2P1, ENSG00000279333, TRAF5, LINC00467, ENSG00000287033,
AC105275.2, AL606468.1, RPL23AP18, PACC1, ENSG00000226036, BATF3, AL592402.1, USH2A-AS2, ESRRG, SPATA17-AS1, LINC02869, ENSG00000226693, AC096642.2, SLC30A10, IARS2, RPLP0P5, MTARC2, MTARC1, ENSG00000286231, ENSG00000229399, NDUFB1P2, TLR5, LOC101927164, NVL, ENSG00000229400,
MIXL1, LIN9, STUM, NUCKS1P1, GJC2, OBSCN-AS1, AL670729.2, TRIM17, RNA5SP19, RNA5SP18, RHOU, TMEM78, CCSAP, RNU6-180P, ABCB10, GALNT2, CAPN9, TRIM67-AS1, SIPA1L2, MAP10, KCNK1, ENSG00000289305, LOC124904553, AL122008.1, RPL9P10,
COA6, COA6-AS1, TARBP1, LINC01354, AL161640.2, IRF2BP2, LINC02971, ENSG00000233018, MIR4753, MTND6P14, ENSG00000227236, RNU6-968P, NID1, AL122018.2, HEATR1, ACTN2, ENSG00000289628, LOC105373223, AL356361.2, FMN2, ENSG00000234872, RNU5F-8P, ENSG00000272865, LINC01347, AL662889.1,
ENSG00000289439, CATSPERE, KIF26B, ZNF695, ZNF670-ZNF695, ZNF670, LINC02897, ZNF496, ZNF496-DT, ENSG00000289728, NLRP3, OR14A2, OR2L5, OR2L3, ENSG00000276520, LARP4B, ENSG00000234556, ENSG00000231743, ENSG00000289597, AL139280.2, AL356433.1, MIR6078, AKR1E2, LOC124900291, ENSG00000225418,
AL355303.2, ENSG00000291045, ENSG00000205488, AL732437.1, LOC105376381, ANKRD16, ENSG00000232807, PRKCQ-AS1, ENSG00000278982, ENSG00000289239, ITIH5, ITIH2, KIN, ATP5F1C, AL390294.1, RNA5SP299, LINC02676, ENSG00000228027, CELF2-AS2, USP6NL, USP6NL-AS1, MIR4481, LOC105376419, BEND7, AL157392.4,
MEIG1, OLAH, RPP38, RPP38-DT, ENSG00000232739, FAM171A1, MINDY3, TRDMT1, ST8SIA6, SLC39A12-AS1, ENSG00000235020, AIFM1P1, MIR4675, COMMD3, COMMD3-BMI1, BMI1, PIP4K2A, THNSL1, ENSG00000274242, RN7SKP220, GAD2, ENSG00000289350, ENSG00000284951, APBB1IP, RNA5SP307,
ENSG00000236894, RNU6-946P, ABI1, ODAD2, BAMBI, ENSG00000271220, RNA5SP308, RPL21P93, ENSG00000225976, ENSG00000241621, LOC124906892, KIF5B, AL158834.2, RNU6-1244P, ENSG00000233387, AL121748.1, ENSG00000226412, LINC00838, ENSG00000226386, AL603824.1, FZD8, MIR4683, ENSG00000287528, ZNF248, ENSG00000236514,
ZNF33A, ZNF33B, LOC105378268, ENSG00000259869, LINC01264, ZNF487, ZNF239, ZNF485, CAP1P2, ENSG00000224162, RASSF4, TMEM72-AS1, AL353801.3, DEPP1, RPL23AP61, ENSG00000289299, ENSG00000248682, AC068898.1, AC035139.2, ENSG00000236208, AL138760.1, LOC102724719, CSTF2T, ENSG00000270541, ENSG00000289158,
AC016396.2, TFAM, SLC16A9, CDK1, CABCOCO1, JMJD1C-AS1, REEP3, MRPL35P2, LOC124902439, ENSG00000277056, LRRTM3, ENSG00000289325, RN7SL220P, MYPN, ATOH7, DNA2, ENSG00000221184, AL359844.1, ACTBP14, RPS12P17, FAM241B, COL13A1, NODAL, AC073176.2, ENSG00000230526,
P4HA1, CFAP70, SYNPO2L, CHCHD1, ENSG00000288823, NDST2, ENSG00000272916, AC022400.2, CAMK2G, VCL, ENSG00000236900, NDUFA8P1, ENSG00000237882, ENSG00000227271, ENSG00000223428, ENSG00000236797, AC010997.3, ENSG00000272692, AC010997.5, AL731568.1, RN7SL518P, ENSG00000277981, ENSG00000213513, AL450306.1, AC010163.2,
NUTM2B-AS1, NUTM2E, LOC642361, AL512662.2, ENSG00000282432, AL359195.1, DYDC2, DYDC1, NRG3, AL096706.1, AC010157.1, RNU6-129P, TNPO1P1, ENSG00000233189, ENSG00000280134, GRID1-AS1, ENSG00000278333, AL844892.2, BMPR1A, AC067750.1, RNU6-529P, ENSG00000237205, LIPM, CH25H, LOC124902477,
LIPA, IFIT5, ENSG00000280560, AL391704.2, LOC124902479, ENSG00000271385, PPP1R3C, FAF2P1, ENSG00000285846, AL358613.2, PLCE1, PLCE1-AS2, RNU6-657P, CYP2C18, ENSG00000234026, ENTPD1, ZNF518A, AC021037.1, NPM1P25, LCOR, MMS19, UBTD1, ENSG00000278752, R3HCC1L, MIR1287,
HPSE2, SCD, ENSG00000231188, SEC31B, PAX2, SEMA4G, AL133215.1, MRPL43, TWNK, KAZALD1, ENSG00000288844, FBXW4, AC010789.2, ARMH3, HPS6, PITX3, PSD, FBXL15, CUEDC2, SLC68A1, ENSG00000272933, ARL3, SFXN2, CYP17A1, AS3MT,
CNNM2, LOC107984265, NT5C2, INA, COL17A1, CFAP58, CFAP58-DT, SORCS1, LINC01435, RNU6-839P, ENSG00000237642, LOC105378482, PDCD4, ENSG00000203497, ADRA2A, AL139120.1, AL158212.5, RNU7-165P, NRAP, MIR4483, ENSG00000288933, ENSG00000279796, FHIP2A, RNU6-1121P, ATRNL1,
ENSG00000227096, PNLIP, SHTN1, AC023283.1, SLC18A2, SLC18A2-AS1, PRLHR, ENSG00000213574, SNORA19, LOC124900296, SFXN4, PRDX3, GRK5, ENSG00000228485, INPP5F, WDR11, WDR11-DT, FGFR2, CUZD1, FAM24B, C10orf88B, HMX3, ENSG00000227586, LINC02641, AL357127.1,
ENSG00000231138, ENSG00000288757, ENSG00000232334, AL445237.1, NKX1-2, LHPP, RNA5SP328, ENSG00000213170, MKI67, AL355537.2, ENSG00000289087, EBF3, LOC124900609, AL162274.1, ENSG00000279982, DPYSL4, LRRC27, STK32C, PWWP2B, CFAP46, VENTX, AL360181.1, FUOM, ENSG00000254536, MTG1,
AL161645.2, SIGIRR, AC137894.1, HRAS, RASSF7, LMNTD2, MIR210, MIR210HG, PHRF1, CDHR5, CEND1, CRACR2B, POLR2L, ENSG00000287935, ENSG00000230834, MIR7847, IGF2, TSPAN32, C11orf21, RPL26P30, KCNQ1, CDKN1C, OSBPL5, RNU6-1143P, OR51E1,
OR51E2, OR51C1, OR51P1P, OR52S1P, ENSG00000176752, AC104389.2, BGLT3, ENSG00000229093, OR51B3P, OR51B5, OR51B6, ENSG00000236248, OR51J1, HBG2, HBE1, UBQLNL, TRIM6, TRIM6-TRIM34, TRIM22, OR56A1, OR56B3P, OR52B2, C11orf42, FHIP1B, CNGA4,
ENSG00000270435, APBB1, TRIM3, ENSG00000285338, ENSG00000291143, GVINP2, OR2AG2, OLFML1, ENSG00000289714, TUB-AS1, TRIM66, RPL27A, SNORA3A, AC091053.1, AC079296.2, AC132192.1, LOC124902827, RN7SKP50, AC011092.3, ADM, IRAG1, CTR9, MIR6124, AC009806.1, RASSF10,
BMAL1, ENSG00000290083, ENSG00000256206, CALCP, CALCA, ENSG00000254789, AC009869.1, AC103794.1, ENSG00000213785, ENSG00000290957, SNORD14B, ENSG00000255035, RNA5SP333, SAA2-SAA4, SAA1, RNA5SP334, ENSG00000256464, ZDHHC13, CSRP3, PCNAP4, NELL1-AS1, LINC01495, LOC105376588, FANCF, LUZP2,
LGR4, LGR4-AS1, ENSG00000242527, AC013714.1, LINC02755, ENSG00000281880, LOC124902847, WT1, CCDC73, C11orf91, LOC101929918, CAT, ENSG00000289526, ENSG00000215380, PAMR1, LDLRAD3, RAG1, TRAF6, ENSG00000280331, ENSG00000254562, RNU6-365P, ENSG00000255109, HNRNPKP3, TTC17, AC087276.2,
AC068205.1, MIR670HG, AC087521.1, SYT13, AC018716.2, ENSG00000254871, MIR3160-1, MIR3160-2, AMBRA1, AC090589.2, AC018410.2, ACP2, KBTBD4, NDUFS3, MTCH2, NUP160, PTPRJ, OR4C4P, OR5T3, OR8K3, OR8J1, OR5M2P, ENSG00000286704, OR5AK4P, APLNR,
PRG2, ENSG00000254979, AP002893.1, SLC43A1, MIR130AHG, MIR130A, LOC100420122, OR5B2, GLYAT, PFPLP, OR4D9, PATL1-DT, OR10Y1P, MRPL16, MS4A3, MS4A6A, MS4A7, MS4A14, MS4A5, LINC00301, ZP1, TMEM109-DT, ENSG00000256196, CYB561A3, SAXO4,
LRRC10B, MIR4488, AP003559.1, LOC101927495, ENSG00000289268, AP003306.1, ASRGL1, AP003306.2, AP003064.1, SCGB1A1, AHNAK, MTA2, GANAB, INTS5, CSKMT, ENSG00000255432, C11orf98, TTC9C, ZBTB3, TMEM223, MIR6514, SNORD30, SLC22A9, SPINDOC, RNU6-45P,
OTUB1, MACROD1, TRPT1, DNAJC4, VEGFB, AP001453.1, PLCB3, GPR137, ESRRA, CCDC88B, LINC02724, ENSG00000289058, PYGM, MAP4K2, EHD1, MIR194-2HG, GPHA2, SNX15, ENSG00000270775, AP003068.1, PDCL2P2, DPF2, ENSG00000277599, MIR612, EHBP1L1,
ENSG00000289339, KCNK7, RNASEH2C, SNX32, MUS81, CCDC85B, DRAP1, C11orf68, GAL3ST3, ENSG00000254855, CNIH2, ENSG00000245156, AP001107.2, MRPL11, PELI3, ENSG00000256349, ZDHHC24, ACTN3, CTSF, ANKRD13D, SSH3, AP001885.2, RAD9A, TBC1D10C, GPR152,
CABP4, CABP2, ENSG00000283257, ACY3, ENSG00000227834, LRP5, TESMIN, SMIM38, CCND1, LTO1, FGF19, PPFIA1, ENSG00000289074, ENSG00000255539, KRTAP5-14P, PHOX2A, AP000593.3, ENSG00000238048, RNU6-672P, ENSG00000256347, ARHGEF17, FAM168A, AP002993.1, ENSG00000256681, AP003717.1,
ENSG00000256098, PGM2L1, AP001085.1, MIR548AL, LIPT2, LIPT2-AS1, RNF169, ENSG00000286943, OR2AT2P, OR2AT4, ENSG00000284722, SLCO2B1, ENSG00000255136, TPBGL, ENSG00000279117, AP001922.6, MOGAT2, AP003168.2, THAP12, GVQW3, CAPN5, ENSG00000227376, ENSG00000219529, ENSG00000255115, ENSG00000288853,
ENSG00000254747, AP000893.2, ENSG00000250257, LOC124902727, ENSG00000276179, ENSG00000280339, ENSG00000279836, ENSG00000254794, RAB38, NOX4, ENSG00000279299, NAALAD2, TUBAP2, ENSG00000261645, ENSG00000280430, ENSG00000278980, ENSG00000233737, ENSG00000279684, DEUP1, SNORA25, SNORA40, AP000786.1, C11orf97, KDM4D, ENDOD1,
LOC107984377, MIR1260B, ENSG00000255679, LINC02737, CFAP300, YAP1-DT, LOC102723838, MMP3, DYNC2H1, PDGFD, LINC02552, ENSG00000254569, CASP4LP, CASP1, CARD16, ENSG00000289383, RNU6-277P, ENSG00000254811, ASS1P13, SMARCE1P1, ELMOD1, NPAT, C11orf87, ENSG00000287245, ENSG00000290078,
ENSG00000233497, LOC102723966, POU2AF1, SIK2, IL18, LINC02762, RNU6-44P, AP002840.2, ANKK1, HTR3B, ZBTB16, LOC100132172, NXPE2, ENSG00000252870, ENSG00000256972, AP000465.1, AP003174.1, ENSG00000235910, CEP164, AP000892.1, TMPRSS13, TMPRSS4, AP000941.1, COX7CP3, ENSG00000254621,
VPS11, LOC124902769, CBL, LOC124900316, ENSG00000245385, MFRP, NECTIN1, ENSG00000254854, TLCD5, LOC101929227, TBCEL, SNORD14E, LOC124900305, LINC02727, ZNF202, ENSG00000290080, OR6M2P, ENSG00000290781, OR8D4, OR8G7P, OR8G5, OR8Q1P, FYRD1, ENSG00000254941, HEPN1,
SLC37A2, AP001007.3, RPL35AP26, AP001318.1, TIRAP-AS1, ST3GAL4, GSEC, ENSG00000278215, LINC02725, ENSG00000289398, LOC101929538, KCNJ5, ENSG00000274197, ST14, ENSG00000255220, MIR8052, ENSG00000254842, MIR4697, IGSF9B, AP000911.1, ENSG00000254481, AP001775.2, GLB1L3, ENSG00000289399, LINC02684,
SLC6A12, SLC6A13, AC005343.1, DCP1B, AC005342.1, ENSG00000256837, FKBP4, ENSG00000256030, FOXM1, RHNO1, LOC124902860, PRMT8, THCAT155, DYRK4, AKAP3, NDUFA9, ENSG00000255639, AC006063.1, KCNA1, LINC02443, ANO2, SCNN1A, LTBR, AC005840.2, VAMP1,
RN7SL380P, MIR141, MIR200C, SCARNA12, C1R, ACSM4, CD163, SLC2A3, RIMKLB, AC006581.2, LINC02367, AC009533.3, AC009533.4, LOC105369728, ENSG00000291107, CLECL1P, LOC100421202, TMEM52B, OLR1, KLRD1, ENSG00000256155, KLRK1-AS1, YBX3, TAS2R63P, ENSG00000256237,
LRP6, MANSC1, RPL23AP66, CREBL2, ENSG00000271215, CDKN1B, AC008115.1, MIR614, HEBP1, HTR7P1, AC023790.2, GSG1, ENSG00000289766, LINC01559, ENSG00000200475, PLBD1, PLBD1-AS1, PTPRO, DERA, ENSG00000256211, LOC124902888, ENSG00000256994, ENSG00000255960, PLCZ1, CAPZA3,
RN7SL67P, SLCO1B3, SLCO1B1, LDHB, ENSG00000285854, AC008250.1, ABCC9, CMAS, AC087318.1, ENSG00000256482, ENSG00000278969, LINC02909, AC023510.1, DNAI7, ETFRF1, FAM133GP, TUBB4BP1, BHLHE41, AC023051.1, INTS13, FGFR1OP2, BMAL2, SMCO2, BMAL2-AS1, MRPS35,
ENSG00000256377, KLHL42, MANSC4, AC009511.2, ENSG00000256378, AC012150.2, TMTC1, TSPAN11, ENSG00000226472, ENSG00000290531, DNM1L, ENSG00000257643, RNU6-472P, ALG10, ALG10B, AC121334.3, ENSG00000229899, YAF2, AC079684.1, AC012038.1, TMEM117, DBX2, ENSG00000257319, LOC100419293, PLEKHA8P1,
ANO6, ARID2, ENSG00000289229, ENSG00000278896, LOC124902923, MARK3P1, SLC38A4, PCED1B, ENSG00000257924, ENDOU, AC004466.1, RNU6-1203P, CCDC184, FKBP11, DNAJC22, MCRS1, PRPF40B, LINC02395, CERS5, ENSG00000257531, AC008147.1, RPL26P33, DIP2B, LETMD1, SLC4A8,
GALNT6, AC068987.2, TMDD1, ANKRD33, TAMALIN, NR4A1AS, OR7E47P, ENSG00000257137, LINC00592, KRT86, KRT6A, ENSG00000257402, EIF4A1P4, CSAD, ZNF740, ESPL1, ENSG00000285692, CISTR, LINC02381, SMUG1, ENSG00000257350, ENSG00000257414, OR6C68, SMARCC2, AC073896.4,
COQ10A, ENSG00000144785, CNPY2, AC026120.3, ZBTB39, NAB2, LRP1-AS, NXPH4, MIR616, DTX3, ARHGEF25, B4GALNT1, LINC03235, LINC03236, LRIG3-DT, ENSG00000257230, ENSG00000258336, TAFA2, ENSG00000258316, USP15, MIR6125, MON2-AS1, AC084357.2, SRGAP1, AC020611.2,
AC078962.1, AC025262.4, LINC02389, HMGA2-AS1, RPL21P18, TMBIM4, ENSG00000228144, AC073530.1, ENSG00000256077, DYRK2, ENSG00000257336, LRRC10, RNU4-65P, TSPAN8, LOC124900332, ENSG00000236333, RNU6-1012P, LOC100128674, RN7SL734P, PHLDA1-AS1, PHLDA1, ENSG00000258304, ZDHHC17, E2F7, LINC02424,
PPP1R12A, PPP1R12A-AS1, MIR618, LIN7A, ENSG00000258358, SLC6A15, ENSG00000242850, ENSG00000258179, ZC3H11D, LOC100420011, ENSG00000139323, GALNT4, ENSG00000270344, AC126178.1, LINC02392, ENSG00000286021, LOC124903074, ENSG00000288102, KERA, DCN, ENSG00000266923, MTCH2P2, ENSG00000258271, PLXNC1, AC073655.3,
AC073655.1, NDUFA12, ENSG00000289437, ENSG00000289510, AMDHD1, CCDC38, RN7SL88P, RN7SKP11, AC007513.1, AC007656.2, AC007656.4, RNU4-41P, SLC9A7P1, APAF1, AC069437.1, GOLGA2P5, ACTR6, GAS2L3, ANO4, ENSG00000258230, DRAM1-AS1, ASCL1, C12orf42-AS1, C12orf42, ENSG00000257415,
LINC02401, AC025265.2, TDG, ENSG00000288744, HCFC2, WASHC4, APPL2, CASC18, ENSG00000289387, AC011595.2, POLR3B, RFX4, AC079385.3, AC007649.1, AC126177.3, ENSG00000258072, WSCD2, ENSG00000256262, UNG, ACACB, UBE3B, FAM222A, GLTP, AC007834.1, TCHP,
ENSG00000258210, ARPC3, RN7SL387P, CCDC63, MYL2, LINC01404, CUX2, MIR6760, ATXN2, ATXN2-AS, ADAM1B, ENSG00000257624, OAS1, OAS3, RPS15AP32, RASAL1, AC089999.1, LHX5, ENSG00000257935, RBM19, LOC124900329, AC009803.2, LOC124900323, AC079384.1, AC125603.1,
HRK, TESC, ENSG00000258285, AC073864.1, SUDS3, LOC124903031, AC026367.2, PRKAB1-AS1, RNU4-1, SIRT4, PLA2G1B, MSI1, ENSG00000239881, COX6A1, ENSG00000111780, CABP1, CABP1-DT, ENSG00000286493, HNF1A-AS1, CAMKK2, LOC124903037, ORAI1, SETD1B, CFAP251, BCL7A,
LRRC43, ENSG00000256044, CDK2AP1, COPS5P2, ENSG00000286092, ENSG00000250091, AC068790.4, CCDC92, AC068790.6, ZNF664, ENSG00000274874, ENSG00000178882, MIR6880, ENSG00000278973, ENSG00000280444, SCARB1, LINC00939, LINC02826, ENSG00000256494, ENSG00000278866, ENSG00000279171, AC006065.3, LINC02824, AC006065.4, ENSG00000257021,
AC079949.3, AC079949.6, ENSG00000256292, LINC02375, AC068787.5, AC025160.1, ENSG00000256643, TMEM132C, ENSG00000280051, AC130404.1, LINC02418, AC055717.2, ENSG00000279343, ENSG00000279478, AC063926.1, STX2, ENSG00000222438, ADGRD1, ENSG00000256810, AC140118.1, ENSG00000255704, SFSWAP, EP400, SNORA49, AC138466.1,
LINC02361, MIR6763, RNU6-327P, ZNF605, LOC124903064, PSPC1, ENSG00000289235, ENSG00000260131, IL17D, AL161772.1, ENSG00000233780, RNU4-9P, ENSG00000230022, FGF9, ENSG00000289860, LINC00540, MIPEP, PCOTH, SPATA13, LOC101927375, PSPC1P2, RNF17, LINC00463, LINC01053, SHISA2,
LINC00415, RPS3AP44, ENSG00000237001, AL159978.1, ENSG00000223782, ENSG00000247381, KATNBL1P1, AL354674.1, ENSG00000279149, ENSG00000289302, MEDAG, TEX26, TEX26-AS1, ENSG00000231894, ENSG00000289617, PDS5B, STARD13-AS, ENSG00000234535, NBEA, CCNA1, ENSG00000215486, SUPT20H, ENSG00000274549, LINC00547, ENSG00000236354,
ENSG00000288542, FOXO1, MRPS31, SLC25A15, RGCC, ENSG00000288600, RNU6-74P, ENSG00000237263, DGKH, AKAP11, TNFSF11, ENSG00000233821, CCDC122, LACC1, ENSG00000235285, ENSG00000289852, ENSG00000237361, ENSG00000225727, RN7SKP4, RNA5SP27, ENSG00000251106, LRCH1, SUCLA2-AS1, ITM2B, LPAR6,
RCBTB2, AL157813.1, ENSG00000287599, ENSG00000289900, CYSLTR2, MLNR, SETDB2, EBPL, SPRYD7, KCNRG, ENSG00000186047, SERPINE3, RNU6-65P, NEK5, ENSG00000285323, THSD1, VPS36, OLFM4, ENSG00000237092, ENSG00000234421, PCDH17, ENSG00000288765, AL445288.1, RN7SL375P, TARDBPP2,
ENSG00000225249, LOC105370232, ENSG00000234767, MIR548X2, AL160254.1, RPSAP53, ENSG00000232380, RNY3P10, KLF5, LOC100288208, ENSG00000226240, RIOK3P1, LMO7, LOC124903183, SCEL, SLAIN1, MIR3665, POU4F1, ENSG00000236277, RBM26, RBM26-AS1, RNU6-67P, SLITRK1, ENSG00000228074, SLITRK5,
LINC00397, ENSG00000271395, LINC01040, LINC00410, BRK1P2, MIR17HG, ENSG00000292285, GPC5, GPC6-AS1, GPR180, AL353581.1, RAP2A, AL442067.3, FARP1, RN7SKP8, MIR623, HMGB3P4, CFL1P8, MIR4306, LINC00554, ASNSP3, PCCA, ENSG00000274605, NALCN, AL160153.1,
MIR2681, FGF14-IT1, FGF14-AS2, FGF14, AL163534.1, ABHD13, MYO16, ENSG00000229938, LINC00676, AL355974.1, LINC03082, COL4A2, COL4A1, RAB20, CARS2, SOX1, ATP11A, ENSG00000274922, ENSG00000235280, PROZ, DCUN1D2, CDC16, UPF3A, OR11G2, OR11H6,
TTC5, AL356019.1, ENSG00000238344, AL355075.1, TEP1, KLHL33, AL355075.3, ANG, RNASE4, EDDM3B, ENSG00000259130, LOC101929718, TPPP2, RNASE8, LOC100129923, LINC00641, HNRNPC, RPGRIP1, ENSG00000255664, TRAV29DV5, TRAV32, TRD-AS1, TRAJ48, TRAJ38, TRAJ37,
TRAJ30, OXA1L, OXA1L-DT, C14orf93, ENSG00000279656, HOMEZ, ENSG00000290642, PABPN1, AL049829.2, ENSG00000289973, MYH7, AP1G2-AS1, AP1G2, PSME1, EMC9, REC8, GMPR2, NEDD8, NEDD8-MDP1, RABGGTA, AL096870.6, AL096870.8, ADCY4, AL161663.2, LINC02286,
LOC124900350, ENSG00000279521, AL079343.1, NOVA1, NOVA1-DT, FOXG1, LINC02282, RNU6-864P, LINC03199, RNU11-5P, ENSG00000258648, RPL12P5, RNU6-7, AL161665.2, NPAS3, AL161851.2, SNX6, CFL2, ENSG00000258493, PSMA6, NFKBIA, AL133163.3, AL133304.3, LINC00609, NKX2-8,
MIPOL1, RNU6-886P, ENSG00000289903, SSTR1, GEMIN2, TRAPPC6B, ENSG00000258671, ENSG00000286099, LOC124900349, ENSG00000258636, ENSG00000289436, AL442163.1, ENSG00000259047, MIS18BP1, AL162632.3, ENSG00000257900, AL110505.1, RN7SL3, MIR6076, L2HGDH, AL133485.3, LOC124903423, TMX1, LINC00640, TXNDC16,
GPR137C, STYX, ENSG00000271075, FERMT2, AL352979.4, AL352979.2, MIR5580, BMP4, LOC124903317, ENSG00000271180, ATG14, LOC102723670, PELI2, AL138995.1, AL355073.1, LINC02284, NAA30, RNU6-341P, LINC01500, ENSG00000258685, DHRS7, RPL17P2, ENSG00000258427, SIX1, MNAT1,
LINC03033, LINC01303, ENSG00000186369, AL390816.2, ENSG00000288802, ENSG00000259093, PPP2R5E, ENSG00000261242, HSPA2, HSPA2-AS1, PPP1R36, SPTB, CHURC1-FNTB, CHURC1, MAX-AS1, LOC100420096, EIF1AXP2, ENSG00000258629, GPHN, MIR5694, PLEKHH1, LOC100419668, RDH12, RPL12P7, CCDC177,
SMOC1, TTC9, TTC9-DT, ENSG00000259115, GTF3AP2, ENSG00000269945, DCAF4, ENSG00000133961, AC005280.2, ENSG00000285006, AC005225.3, ACOT6, ABCD4, AC005479.1, LTBP2, PGF, RNU6-689P, MLH3, BATF, AF107885.2, ENSG00000258578, ESRRB, AF111169.3, ANGEL1, LRRC74A,
AF111169.2, LINC02289, TMEM63C, ALKBH1, SLIRP, RNA5SP388, ENSG00000258829, CEP128, SEL1L, ENSG00000258718, ENSG00000259035, RNU7-51P, FLRT2, AL157688.1, AL359237.1, RNU6-835P, PTPN21, AL162171.1, EML5, ENSG00000258752, AL137230.1, AL512791.1, DGLUCY, GPR68, AL135818.1,
AL135818.3, CCDC88C, ENSG00000258446, ENSG00000258774, TRIP11, ATXN3, RIN3, GON7, PRIMA1, ASB2, DDX24, IFI27L1, IFI27, PPP4R4, SERPINA9, SERPINA4, SERPINA5, SERPINA3, ENSG00000258805, DICER1-AS1, ENSG00000275033, LOC124903372, ENSG00000259084, TUNAR, C14orf132,
AL355102.5, ENSG00000259059, AL137786.2, LINC02299, AL110504.1, AL160313.1, CYP46A1, ENSG00000271198, MIR342, DEGS2, SLC25A47, BEGAIN, LINC00523, ENSG00000289278, ENSG00000275161, ENSG00000276919, SNORD113-1, SNORD113-2, SNORD113-3, SNORD113-5, ENSG00000200832, SNORD114-3, SNORD114-6, SNORD114-11, SNORD114-26,
SNORD114-31, LOC124903421, MIR134, MIR485, ENSG00000223403, MIR668, MIR382, MIR412, MIR369, MIR409, MIR541, ENSG00000289049, RCOR1, EXOC3L4, ENSG00000259775, PPP1R13B, PPP1R13B-DT, MIR203A, MIR203B, TMEM179, CDCA4, BTBD6, ENSG00000279495, CRIP2, ENSG00000254279,
IGHV4-34, IGHV3-41, ENSG00000199480, IGHV3-73, ENSG00000259425, ENSG00000291163, NIPA1, GOLGA6L2, MAGEL2, ENSG00000279735, LOC124903592, ENSG00000212528, UBE3A, MIR4715, AC021979.1, OCA2, ENTREP2, ENSG00000259300, LINC02352, AC009268.3, SLC12A6, ENSG00000287973, ZNF770, MIR4510, CDIN1,
ENSG00000261315, TPST2P1, AC078909.2, LINC01852, THBS1, ENSG00000278621, ENSG00000259580, AC020658.4, RPLP0P10, DISP2, ENSG00000289148, IVD, AC013356.2, RPL9P27, ENSG00000259405, LOC105376713, AC020661.4, ENSG00000283133, ENSG00000157021, LTK, RPAP1, LOC105370791, AC039056.1, CAPN3, TP53BP1,
RNU6-354P, SERF2, MFAP1, GOLM2, ENSG00000289277, SORD, AC051619.6, AFG2B, ENSG00000259354, ENSG00000179362, AC091074.3, RNU6-1014P, RN7SKP101, SEMA6D, FBN1, FBN1-DT, AC013452.2, RN7SL307P, ATP8B4, TIPE3, ENSG00000270378, GLDN, AC090971.5, AC023906.3, MYO5C,
LOC101928499, WDR72, UNC13C, MNS1, AC090518.1, AC025271.3, GCOM1, MYZAP, AQP9, ENSG00000199730, CCNB2, RORA, AC009560.1, ENSG00000259675, ENSG00000259557, ENSG00000259370, ENSG00000259498, APH1B, CA12, HERC1, DAPK2-AS1, DAPK2, SNX22, PPIB, LOC124900364,
CSNK1G1, OAZ2, PLEKHO2, ENSG00000249240, SLC51B, IGDCC3, SLC24A1, INTS14, AC011939.3, RAB11A, DIS3L, DIS3L-AS1, LINC01169, ENSG00000259246, ENSG00000259347, RNU6-1, SKOR1-AS1, LOC105370873, MIR4312, AC027088.5, AC027237.4, AC026583.1, LINC02204, AC009269.5, LARP6,
MYO9A-AS1, ENSG00000260173, LOC646665, LOC100420930, BBS4, HIGD2B, ENSG00000259440, HCN4, MRPS15P1, TBC1D21, ENSG00000260624, ISLR2, CCDC33-AS1, UBL7, UBL7-DT, ENSG00000260103, AC012435.3, MIR4513, MPI, ENSG00000261779, MIR631, ENSG00000246877, NRG4, TMEM266, SCAPER,
RCN2, AC090181.2, AC090260.1, IDH3A, DNAJA4-DT, IREB2, ENSG00000261303, RPL21P116, RNU6-415P, LOC128071545, AC103858.1, AC109809.1, HOMER2, C15orf40, ENSG00000260608, ENSG00000288850, AC022558.1, BTBD1, MIR4515, HDGFL3, ZSCAN2, ENSG00000285667, ALPK3, LOC124900361, ENSG00000259195,
ENSG00000259560, ENSG00000173867, AEN, LOC105371031, AC079075.1, ARPIN, ARPIN-AP3S2, ZNF710-AS1, IDH2, ENSG00000259685, ZNF774, IQGAP1, CRTC3, AC103739.1, AC021422.1, VPS33B, VPS33B-DT, AC068831.6, ENSG00000284946, SV2B, AC127520.1, AC123784.1, SLCO3A1, ENSG00000258741, RGMA,
LETR1, ENSG00000259702, AC012409.4, NR2F2, MIR1469, LINC02251, LOC124903587, FAM169BP, ENSG00000259424, LRRC28, HSP90B2P, ENSG00000259341, ADAMTS17, ENSG00000259430, AC015712.1, GCAWKR, CHSY1, SELENOS, ENSG00000260803, POLR3K, SNRNP25, NPRL3, HBZ, AXIN1, WDR90,
ENSG00000228201, STUB1, STUB1-DT, ANTKMT, RPUSD1, CHTF18, LMF1-AS1, SOX8, CEROX1, ENSG00000260403, ENSG00000259910, CLCN7, TELO2, ENSG00000280062, ENSG00000280231, CRAMP1, IFT140, AL031710.2, MAPK8IP3-AS1, HAGH, FAHD1, MEIOB, LINC00254, ENSG00000289722, RPS2,
ENSG00000255198, ENSG00000255513, SNORA78, GFER, NTHL1, TSC2, RAB26, TRAF7, SNORD60, SNHG19, ENSG00000281010, CASKIN1, MLST8, AC009065.7, TBC1D24, ENSG00000215154, LOC652276, LOC101929566, CLDN9, BICDL2, RNU1-22P, ZSCAN10, AJ003147.1, TIGD7, ZNF75A,
ZNF597, ADCY9, LINC01569, GLIS2-AS1, AC012676.1, CORO7-PAM16, CORO7, AC012676.3, MGRN1, ROGDI, ENSG00000285952, EEF2KMT, AC026458.2, AC087190.1, AC007218.3, LINC01290, TEKT5, NUBP1, ENSG00000289073, AC007014.1, SOCS1, LOC105371083, ENSG00000262420, ZC3H7A, AC010654.1,
LOC105371090, LINC02130, NTAN1, CEP20, ENSG00000279620, SMG1, ENSG00000260352, ENSG00000260430, LOC124903658, ENSG00000280265, TMC5, TMC5-AS1, ENSG00000279747, KNOP1, GPRC5B, ENSG00000263237, ACSM2A, DNAH3, AF001550.1, AC005632.5, OTOA, MOSMO, AC092119.3, SDR42E2, USP31,
AC099482.1, LINC02194, ARHGAP17, ENSG00000260714, LINC02175, LOC124900376, SBK1, AC133550.2, AC133550.3, ATP2A1, ATP2A1-AS1, NFATC2IP, ENSG00000290680, ENSG00000205534, ENSG00000279583, ENSG00000289181, RN7SKP127, AC009133.3, ZG16, AC009133.2, ENSG00000280607, PRRT2, ENSG00000280893, PAGR1, TAOK2,
MAPK3, CORO1A, ENSG00000261332, ZNF747, ZNF747-DT, ENSG00000261459, ZNF689, ENSG00000289491, SNORA30, AC135048.2, ENSG00000261487, PRSS53, VKORC1, ENSG00000255439, AC009088.1, PYCARD, COX6A2, AC026471.5, RUSF1, RUSF1-DT, FRG2KP, AC074050.3, KRABD5, ZNF267, ENSG00000259897,
ENSG00000260846, ENSG00000261711, RNA5SP406, RNU6-845P, ENSG00000280376, ORC6, AC007599.2, ENSG00000261017, CBLN1, MRPS21P8, ENSG00000279356, MIR6771, BRD7, SOD1P2, AC009166.1, SALL1, LOC105371256, ENSG00000280344, ENSG00000279779, AC007333.1, MPHOSPH10P1, ENSG00000261804, FTO, ENSG00000280392, AC007347.1,
IRX3, ENSG00000289307, AC109462.1, LPCAT2, ENSG00000228695, CES1P1, MIR3935, AMFR, BBS2, ENSG00000260549, ENSG00000291105, MT1E, MT1F, MT1X, ENSG00000259827, NUP93, NUP93-DT, MIR138-2, AC012181.1, CCDC102A, DRC7, MMP15, RNU6-1110P, LINC02141, ENSG00000261178
